Highly expressed in Renal cortical epithelial cell
Mus musculus, miEAA, Cellular miRNAome Highly expressed mature

microRNAs (8):
- mmu-let-7f-5p
- mmu-miR-30a-5p
- mmu-miR-22-3p
- mmu-miR-10a-5p
- mmu-miR-21a-5p
- mmu-let-7c-5p
- mmu-miR-92a-3p
- mmu-miR-10b-5p
